GO term: positive regulation of viral life cycle
Species: Gallus gallus
Database: Gene Ontology annotations
Description: Any process that activates or increases the frequency, rate or extent of viral life cycle.
Identifier: GO:1903902
Synonyms: up regulation of viral life cycle; up-regulation of viral life cycle; upregulation of viral life cycle
Parent terms: is a positive regulation of viral process; is a regulation of viral life cycle
Regulates: positively regulates viral life cycle
Child terms with annotated genes: positive regulation of viral entry into host cell (3); positive regulation of intracellular transport of viral material (1); positive regulation of viral budding via host ESCRT complex (2)
Aspect: biological process
Evidence codes: IEA electronic annotation

Genes annotated directly (2):
- AXL (AXL receptor tyrosine kinase): involved in, IEA
- KPNA2 (karyopherin subunit alpha 2): involved in, IEA

Further genes annotated to more specific terms (6):
FURIN, SMPD1, FMR1, VPS4A, VPS37B, P4HB
